Pantodon buchholzi: curated Gene Ontology annotations
Source: UniProt-GOA
Evidence codes: ISS sequence or structural similarity

mitochondrial inner membrane (cellular component, GO:0005743)
- mt-co1 (Cytochrome c oxidase subunit 1): located in, ISS

respiratory chain complex IV (cellular component, GO:0045277)
- mt-co1: part of, ISS

cytochrome-c oxidase activity (molecular function, GO:0004129)
- mt-co1: enables, ISS
